RAC1 (Homo sapiens): relations recorded in curated interaction databases (part 2 of 2)

RAC1 interacts with MFAP3 (BioGRID) [PMID 31871319]; MFF (BioGRID) [PMID 31871319]; MFSD10 (HPRD) [PMID 10508610]; MGST1 (IntAct/BioGRID) [PMID 31536960, 31980649]; MICAL3 (BioGRID) [PMID 31871319]; MICALL1 (BioGRID) [PMID 31871319]; MINK1 (BioGRID) [PMID 31871319]; MMS19 (BioGRID) [PMID 31871319]; MOGS (IntAct/BioGRID) [PMID 31980649]; MPHOSPH6 (IntAct) [PMID 32814053]; MPP7 (BioGRID) [PMID 31871319]; MPZL1 (BioGRID) [PMID 31871319]; MRC2 (BioGRID) [PMID 31871319]; MT-CO1 (IntAct/BioGRID) [PMID 31980649]; MT-CO3 (BioGRID) [PMID 21988832]; MT-ND4 (IntAct/BioGRID) [PMID 31980649]; MTCH1 (IntAct/BioGRID) [PMID 31980649]; MTCH2 (IntAct/BioGRID) [PMID 31980649]; MTMR1 (BioGRID) [PMID 31871319]; MTMR10 (BioGRID) [PMID 31871319]; MTNR1A (IntAct/BioGRID/HPRD) [PMID 17215244, 26514267]; MTOR (BioGRID) [PMID 31871319]; MUC13 (BioGRID) [PMID 31871319]; MYD88 (BioGRID) [PMID 11416133]; MYH9 (IntAct/BioGRID) [PMID 20936779].
RAC1 interacts with MYL6 (IntAct/BioGRID) [PMID 27173435, 35271311]; MYL6B (IntAct/BioGRID) [PMID 27173435, 31871319]; MYO18A (BioGRID) [PMID 31871319]; MYO19 (IntAct/BioGRID) [PMID 27173435]; MYO1E (IntAct/BioGRID) [PMID 27173435, 31871319]; MYO5B (IntAct/BioGRID) [PMID 27173435]; MYO6 (BioGRID) [PMID 31871319]; MYOF (BioGRID) [PMID 31871319]; NAA10 (IntAct) [PMID 32814053]; NCAPD3 (IntAct/BioGRID) [PMID 29028794, 31871319]; NCF1 (HPRD) [PMID 9255350]; NCF2 (BIND/IntAct/BioGRID/HPRD) [PMID 7738010, 8036496, 9624165, 9642115, 11090627, 25301945 and 1 more]; NCF4 (HPRD) [PMID 11258927]; NCK1 (HPRD) [PMID 10766742]; NCKAP1 (IntAct/DIP/BioGRID/HPRD) [PMID 9148763, 12181570, 19363480, 21107423, 31871319]; NCKAP5L (BioGRID) [PMID 31871319]; NCKIPSD (IntAct) [PMID 19460367]; NCLN (BioGRID) [PMID 31871319]; NCOA3 (BioGRID) [PMID 35831314]; NDC1 (BioGRID) [PMID 31871319]; NDUFA5 (BioGRID) [PMID 31871319]; NDUFC2 (IntAct/BioGRID) [PMID 31980649]; NDUFC2-KCTD14 (IntAct/BioGRID) [PMID 31980649]; NDUFS1 (BioGRID) [PMID 31871319]; NDUFS2 (IntAct/BioGRID) [PMID 31980649].
RAC1 interacts with NECTIN2 (BioGRID) [PMID 31871319]; NECTIN3 (BioGRID) [PMID 31871319]; NEDD4 (BioGRID) [PMID 22467858]; NF1 (BioGRID) [PMID 31871319]; NF2 (BioGRID) [PMID 31871319]; NGEF (IntAct) [PMID 18256687]; NHS (BioGRID) [PMID 31871319]; NHSL3 (BioGRID) [PMID 31871319]; NIBAN2 (BioGRID) [PMID 31871319]; NISCH (BioGRID) [PMID 31871319]; NME1 (BioGRID) [PMID 11274357]; NME2 (BioGRID) [PMID 31871319]; NOC2L (IntAct/BioGRID) [PMID 31980649]; NOS2 (BioGRID/HPRD) [PMID 11457725]; NOSTRIN (IntAct) [PMID 22751148]; NOTCH1 (BioGRID) [PMID 31871319]; NOTCH2 (BioGRID) [PMID 31871319]; NOX1 (DIP/HPRD) [PMID 12716910, 19641494]; NOXA1 (BioGRID/HPRD) [PMID 12716910, 20110267]; NOXO1 (HPRD) [PMID 12716910]; NR2C2 (BioGRID) [PMID 27026702]; NUMB (BioGRID) [PMID 31871319]; NUP155 (BioGRID) [PMID 31871319]; NUP160 (IntAct/BioGRID) [PMID 31980649]; NUP205 (BioGRID) [PMID 31871319].
RAC1 interacts with OCIAD1 (IntAct/BioGRID) [PMID 31980649]; OCLN (BioGRID) [PMID 31871319]; OCRL (IntAct/HPRD) [PMID 12915445]; OLR1 (BioGRID) [PMID 31871319]; OPHN1 (BioGRID/HPRD) [PMID 9582072, 11998687]; OPTN (BioGRID) [PMID 33545068]; OR2C1 (BioGRID) [PMID 31980649]; OR6A2 (BIND) [PMID 15735674]; OSBPL10 (BioGRID) [PMID 31871319]; OSBPL11 (BioGRID) [PMID 31871319]; OSBPL3 (BioGRID) [PMID 31871319]; OSBPL8 (BioGRID) [PMID 31871319]; OSMR (BioGRID) [PMID 31871319]; OTUB1 (IntAct) [PMID 20553488]; OXSR1 (BioGRID) [PMID 31871319]; PACS1 (BioGRID) [PMID 31871319]; PACSIN2 (BioGRID) [PMID 31871319]; PACSIN3 (BioGRID) [PMID 31871319]; PAK1 (BIND/IntAct/DIP/BioGRID/HPRD) [PMID 7744004, 8107774, 9535855, 11030651, 11130076, 11134022 and 52 more]; PAK2 (IntAct/BioGRID/HPRD) [PMID 9535855, 19264842, 20696164, 20936779, 22705156, 31871319 and 1 more]; PAK3 (IntAct/BioGRID) [PMID 11478794, 11862216, 25301945]; PAK4 (BioGRID) [PMID 11756552, 31871319]; PAK5 (BioGRID/HPRD) [PMID 11756552]; PAK6 (IntAct/BioGRID) [PMID 11773441, 25301945, 26375402, 32707033]; PALD1 (BioGRID) [PMID 31871319].
RAC1 interacts with PALM (BioGRID) [PMID 31871319]; PALM2AKAP2 (BioGRID) [PMID 31871319]; PANX1 (BioGRID) [PMID 31871319]; PARD3 (BioGRID) [PMID 31871319]; PARD6A (IntAct/BioGRID) [PMID 10873802, 11260256]; PARD6B (IntAct/BioGRID/HPRD) [PMID 11260256, 31871319]; PARD6G (IntAct/BioGRID) [PMID 11260256]; PARL (IntAct/BioGRID) [PMID 31617661]; PARVA (BioGRID) [PMID 31871319]; PCDH17 (BioGRID) [PMID 31871319]; PCDH7 (BioGRID) [PMID 31871319]; PCYT1A (BioGRID) [PMID 31871319]; PDE8A (BioGRID) [PMID 31871319]; PDF (IntAct/BioGRID) [PMID 27173435]; PDGFRB (BioGRID) [PMID 31871319]; PDHX (BioGRID) [PMID 31871319]; PDZD11 (BioGRID) [PMID 31871319]; PDZD8 (BioGRID) [PMID 31871319]; PEAK1 (BioGRID) [PMID 31871319]; PFDN2 (IntAct) [PMID 32814053]; PFDN6 (BioGRID) [PMID 31871319]; PFKM (BioGRID) [PMID 31871319]; PFKP (BioGRID) [PMID 31871319]; PGRMC2 (BioGRID) [PMID 31871319]; PHACTR4 (BioGRID) [PMID 31871319].
RAC1 interacts with PHB1 (IntAct/BioGRID) [PMID 31871319, 31980649]; PHB2 (IntAct/BioGRID) [PMID 31980649]; PHF6 (BioGRID) [PMID 31871319]; PHKG2 (IntAct/BioGRID) [PMID 27173435]; PHLDB2 (BioGRID) [PMID 31871319]; PI4K2A (BioGRID) [PMID 31871319]; PI4KA (BioGRID) [PMID 31871319]; PIAS3 (BioGRID) [PMID 20935639]; PICALM (BioGRID) [PMID 31871319]; PIK3CA (BioGRID) [PMID 25819133]; PIK3R1 (IntAct/BioGRID) [PMID 7629060, 8034624, 25284480, 26475863, 31871319, 32814053]; PIK3R2 (BioGRID) [PMID 31871319]; PIKFYVE (BioGRID) [PMID 31871319]; PIP4K2A (IntAct/HPRD) [PMID 7629060]; PIP5K1A (BioGRID) [PMID 31871319]; PIP5K1C (BioGRID) [PMID 31871319]; PKHD1 (BioGRID) [PMID 31871319]; PKM (BioGRID) [PMID 26344197]; PKN1 (IntAct) [PMID 18006505]; PKN2 (BioGRID) [PMID 31871319]; PKP2 (BioGRID) [PMID 31871319]; PKP4 (BioGRID) [PMID 31871319]; PLCB2 (IntAct/DIP) [PMID 17115053]; PLCB3 (BioGRID) [PMID 31871319]; PLCB4 (BioGRID) [PMID 31871319].
RAC1 interacts with PLCG1 (IntAct) [PMID 19264842]; PLD1 (HPRD) [PMID 11950936]; PLEKHA1 (BioGRID) [PMID 31871319]; PLEKHA4 (BioGRID) [PMID 31091453]; PLEKHA5 (BioGRID) [PMID 31871319]; PLEKHG1 (BioGRID) [PMID 32203420]; PLEKHG2 (BioGRID/HPRD) [PMID 11839748]; PLEKHG3 (BioGRID) [PMID 31871319]; PLEKHG4 (BioGRID) [PMID 31871319]; PLEKHG6 (BioGRID) [PMID 32203420]; PLOD2 (BioGRID) [PMID 31871319]; PLXNA1 (BioGRID) [PMID 15187088, 31871319]; PLXNB1 (BIND/HPRD) [PMID 12123608, 15642257]; PLXNB2 (BioGRID) [PMID 31871319]; PNP (IntAct) [PMID 32814053]; PODXL (BioGRID) [PMID 31871319]; POLA2 (IntAct/BioGRID) [PMID 28514442, 33961781]; PON2 (BioGRID) [PMID 31871319]; POR (BioGRID) [PMID 31871319]; PPA1 (BioGRID) [PMID 31871319]; PPFIA1 (BioGRID) [PMID 31871319]; PPFIBP1 (BioGRID) [PMID 31871319]; PPIA (IntAct/BioGRID) [PMID 31980649]; PPP1CC (BioGRID) [PMID 31871319]; PPP1R9A (BioGRID) [PMID 31871319].
RAC1 interacts with PPP2CA (BioGRID) [PMID 17245428]; PPP2R2B (HPRD) [PMID 17245428]; PREX1 (IntAct/DIP/BioGRID) [PMID 27150042, 32203420]; PREX2 (BioGRID) [PMID 32203420]; PRKACA (BioGRID) [PMID 31871319]; PRKAG1 (BioGRID) [PMID 31871319]; PRKAR2A (BioGRID) [PMID 31871319]; PRKCA (IntAct/HPRD) [PMID 11284700, 16628218]; PRKCD (HPRD) [PMID 19356729]; PRKCI (IntAct/BioGRID/HPRD) [PMID 11260256, 31871319]; PRKN (IntAct/BioGRID/HPRD) [PMID 16169070, 35256949]; PRMT6 (IntAct/BioGRID) [PMID 23455924]; PRPS1 (IntAct/BioGRID) [PMID 31980649]; PRPS2 (IntAct/BioGRID) [PMID 31980649]; PRPSAP1 (IntAct/BioGRID) [PMID 31980649]; PRPSAP2 (IntAct/BioGRID) [PMID 31980649]; PRR5 (BioGRID) [PMID 31871319]; PSAT1 (BioGRID) [PMID 22939629, 26344197]; PSD3 (BioGRID) [PMID 31871319]; PTDSS1 (BioGRID) [PMID 31871319]; PTEN (IntAct) [PMID 34591642]; PTK2 (IntAct/BioGRID) [PMID 20936779]; PTPN1 (BioGRID) [PMID 31871319]; PTPN13 (BioGRID) [PMID 31871319]; PTPN14 (BioGRID) [PMID 31871319].
RAC1 interacts with PTPRF (BioGRID) [PMID 31871319]; PTPRG (BioGRID) [PMID 31871319]; PTPRJ (BioGRID) [PMID 31871319]; PTPRM (BioGRID) [PMID 31871319]; PTPRS (BioGRID) [PMID 31871319]; PYCR2 (IntAct/BioGRID) [PMID 31980649]; QSER1 (BioGRID) [PMID 31871319]; RAB11A (BioGRID) [PMID 31871319]; RAB11B (BioGRID) [PMID 31871319]; RAB11FIP1 (BioGRID) [PMID 31871319]; RAB11FIP5 (BioGRID) [PMID 31871319]; RAB1A (BioGRID) [PMID 31871319]; RAB1B (BioGRID) [PMID 31871319]; RAB23 (BioGRID) [PMID 31871319]; RAB2A (BioGRID) [PMID 26344197, 31871319]; RAB32 (BioGRID) [PMID 31871319]; RAB34 (BioGRID) [PMID 31871319]; RAB35 (IntAct/BioGRID) [PMID 19289122, 31871319]; RAB5C (BioGRID) [PMID 31871319]; RAB7A (BioGRID) [PMID 31871319]; RAB8A (BioGRID) [PMID 31871319]; RAB9A (BioGRID) [PMID 31871319]; RAC2 (BioGRID) [PMID 33961781]; RAC3 (IntAct/BioGRID) [PMID 28514442, 33961781, 35271311]; RACGAP1 (BioGRID) [PMID 32203420].
RAC1 interacts with RAF1 (BioGRID) [PMID 36244648]; RAI14 (BioGRID) [PMID 31871319]; RALBP1 (BIND/BioGRID/HPRD) [PMID 7673236, 32203420]; RALGAPA1 (BioGRID) [PMID 31871319]; RALGAPB (BioGRID) [PMID 31871319]; RAN (IntAct/BioGRID) [PMID 31980649]; RAP1B (BioGRID) [PMID 31871319]; RAP1GDS1 (IntAct/DIP/BioGRID/HPRD) [PMID 11948427, 20709748, 20936779, 25150978, 28514442, 31980649 and 2 more]; RAP2C (BioGRID) [PMID 31871319]; RAPGEF1 (BioGRID) [PMID 31871319]; RAPH1 (BioGRID) [PMID 31871319]; RASA3 (BioGRID) [PMID 31871319]; RASAL2 (BioGRID) [PMID 31871319]; RASGRF1 (HPRD) [PMID 10220378]; RASGRF2 (BioGRID) [PMID 32203420]; RBM15 (BioGRID) [PMID 31871319]; RBMX (BioGRID) [PMID 19961560]; RCC2 (BioGRID/HPRD) [PMID 12919680, 25074804]; RDX (BioGRID) [PMID 31871319]; RELB (BioGRID) [PMID 16551621]; RELL1 (BioGRID) [PMID 31871319]; RELT (BioGRID) [PMID 31871319]; RFK (DIP) [PMID 19641494]; RGL2 (BioGRID) [PMID 8939933]; RHEB (IntAct/BioGRID) [PMID 28514442, 33961781].
RAC1 interacts with RHOA (HPRD) [PMID 8491184]; RHOB (BioGRID) [PMID 25301945]; RHOC (BioGRID) [PMID 26344197]; RHOG (BioGRID) [PMID 35271311]; RICTOR (BioGRID) [PMID 31871319]; RIGI (BioGRID) [PMID 32513696]; RIT1 (IntAct) [PMID 29734338]; ROBO1 (BioGRID) [PMID 31871319]; ROCK1 (BioGRID) [PMID 31871319]; ROCK2 (BioGRID) [PMID 31871319]; ROR2 (BioGRID) [PMID 31871319]; RPL29 (BioGRID) [PMID 31871319]; RPL3 (BioGRID) [PMID 19961560]; RPL38 (BioGRID) [PMID 31871319]; RPN1 (BioGRID) [PMID 31871319]; RPN2 (BioGRID) [PMID 36168628]; RPS27A (IntAct/BioGRID) [PMID 31980649]; RPS6KA3 (BioGRID) [PMID 31871319]; RPS6KB1 (IntAct) [PMID 11438723]; RRAS2 (BioGRID) [PMID 31871319]; RSU1 (BioGRID) [PMID 31871319]; RTKN (IntAct) [PMID 18256687]; RUFY1 (BioGRID) [PMID 31871319]; S100B (IntAct) [PMID 32814053]; SBF1 (BioGRID) [PMID 31871319].
RAC1 interacts with SCAMP1 (BioGRID) [PMID 31871319]; SCARB1 (BioGRID) [PMID 31871319]; SCFD1 (BioGRID) [PMID 31871319]; SCRIB (BioGRID) [PMID 31871319]; SDC2 (BioGRID) [PMID 31871319]; SDCBP (BioGRID) [PMID 31871319]; SEC22B (BioGRID) [PMID 31871319]; SEMA6D (BioGRID) [PMID 31871319]; SENP1 (BioGRID) [PMID 31871319]; SEPTIN10 (BioGRID) [PMID 31871319]; SET (IntAct/BioGRID/HPRD) [PMID 17245428, 23195690]; SFPQ (IntAct/BioGRID) [PMID 20936779]; SFXN1 (IntAct/BioGRID) [PMID 31871319, 31980649]; SGCE (BioGRID) [PMID 31871319]; SH3BP1 (BioGRID) [PMID 32203420]; SH3BP4 (BioGRID) [PMID 31871319]; SH3RF1 (IntAct/BioGRID) [PMID 20696164, 20936779, 22128169, 31871319]; SH3RF2 (BioGRID) [PMID 22128169]; SH3RF3 (IntAct/BioGRID) [PMID 20696164]; SHB (BioGRID) [PMID 31871319]; SHKBP1 (BioGRID) [PMID 31871319]; SIPA1 (BioGRID) [PMID 31871319]; SIPA1L3 (BioGRID) [PMID 31871319]; SLC11A2 (BioGRID) [PMID 31871319]; SLC12A2 (BioGRID) [PMID 31871319].
RAC1 interacts with SLC12A4 (BioGRID) [PMID 31871319]; SLC12A7 (BioGRID) [PMID 31871319]; SLC16A1 (BioGRID) [PMID 31871319]; SLC16A3 (BioGRID) [PMID 31871319]; SLC16A7 (BioGRID) [PMID 31871319]; SLC19A1 (BioGRID) [PMID 31871319]; SLC1A3 (BioGRID) [PMID 31871319]; SLC1A5 (BioGRID) [PMID 31871319]; SLC20A1 (BioGRID) [PMID 31871319]; SLC20A2 (BioGRID) [PMID 31871319]; SLC22A4 (BioGRID) [PMID 31871319]; SLC25A1 (BioGRID) [PMID 31871319]; SLC25A11 (IntAct/BioGRID) [PMID 31871319, 31980649]; SLC25A4 (BioGRID) [PMID 31536960]; SLC26A6 (BioGRID) [PMID 31871319]; SLC29A1 (IntAct/BioGRID) [PMID 31871319, 31980649]; SLC2A1 (BioGRID) [PMID 31871319]; SLC2A14 (BioGRID) [PMID 31871319]; SLC30A1 (BioGRID) [PMID 31871319]; SLC33A1 (BioGRID) [PMID 31871319]; SLC35B2 (BioGRID) [PMID 31871319]; SLC38A1 (BioGRID) [PMID 31871319]; SLC38A2 (BioGRID) [PMID 31871319]; SLC38A5 (BioGRID) [PMID 31871319]; SLC39A10 (IntAct/BioGRID) [PMID 31871319, 31980649].
RAC1 interacts with SLC39A14 (BioGRID) [PMID 31871319]; SLC39A6 (BioGRID) [PMID 31871319]; SLC39A7 (BioGRID) [PMID 31871319]; SLC3A2 (BioGRID) [PMID 31871319]; SLC4A2 (BioGRID) [PMID 31871319]; SLC4A7 (BioGRID) [PMID 31871319]; SLC6A15 (BioGRID) [PMID 31871319]; SLC6A6 (BioGRID) [PMID 31871319]; SLC6A8 (BioGRID) [PMID 31871319]; SLC7A1 (BioGRID) [PMID 31871319]; SLC7A11 (BioGRID) [PMID 31871319]; SLC7A2 (BioGRID) [PMID 31871319]; SLC7A5 (BioGRID) [PMID 31871319]; SLC7A6 (BioGRID) [PMID 31871319]; SLC9A1 (BioGRID) [PMID 31871319]; SLCO3A1 (BioGRID) [PMID 31871319]; SLCO4A1 (BioGRID) [PMID 31871319]; SLITRK4 (BioGRID) [PMID 31871319]; SLITRK5 (BioGRID) [PMID 31871319]; SMURF2 (BIND/BioGRID) [PMID 15761153]; SNAP23 (BioGRID) [PMID 31871319]; SNAP29 (BioGRID) [PMID 31871319]; SNAP47 (BioGRID) [PMID 31871319]; SNCA (BioGRID) [PMID 36634849]; SNRPF (BioGRID) [PMID 31871319].
RAC1 interacts with SNRPN (BioGRID) [PMID 31871319]; SNTB2 (BioGRID) [PMID 31871319]; SNX31 (IntAct/BioGRID) [PMID 27107012]; SOAT1 (BioGRID) [PMID 31871319]; SOD1 (IntAct) [PMID 18219391]; SOS1 (BioGRID) [PMID 27629044]; SOSTDC1 (BioGRID) [PMID 32801337]; SOWAHC (BioGRID) [PMID 31871319]; SOX2 (BioGRID) [PMID 34732716]; SPATA13 (IntAct) [PMID 17145773]; SPCS3 (BioGRID) [PMID 31871319]; SPECC1 (BioGRID) [PMID 31871319]; SPG11 (IntAct) [PMID 36096339]; SPRY4 (BioGRID) [PMID 31871319]; SPTAN1 (BioGRID) [PMID 31871319]; SPTBN1 (BioGRID) [PMID 31871319]; SPTBN2 (BioGRID) [PMID 31871319]; SPTLC1 (BioGRID) [PMID 31871319]; SRC (BioGRID) [PMID 27250250]; SRGAP1 (BioGRID) [PMID 32203420]; SRGAP2 (IntAct/BioGRID) [PMID 20810653, 31871319]; SRGAP3 (BioGRID) [PMID 32203420]; SRP9 (BioGRID) [PMID 31871319]; SRPRA (BioGRID) [PMID 31871319]; SRPRB (BioGRID) [PMID 31871319].
RAC1 interacts with SSR1 (BioGRID) [PMID 31871319]; SSR3 (BioGRID) [PMID 31871319]; STAT1 (HPRD) [PMID 15494521]; STAT3 (BioGRID/HPRD) [PMID 11021801]; STAU1 (IntAct/HPRD) [PMID 15121898]; STEAP3 (BioGRID) [PMID 31871319]; STIM1 (BioGRID) [PMID 31871319]; STK10 (BioGRID) [PMID 31871319]; STK39 (IntAct/BioGRID) [PMID 31980649]; STOM (IntAct/BioGRID) [PMID 27173435, 31871319]; STON1 (HPRD) [PMID 10747961]; STON2 (BioGRID) [PMID 31871319]; STRBP (BioGRID) [PMID 35271311]; STT3A (BioGRID) [PMID 31871319]; STT3B (BioGRID) [PMID 31871319]; STX10 (BioGRID) [PMID 31871319]; STX16 (BioGRID) [PMID 31871319]; STX3 (BioGRID) [PMID 31871319]; STX4 (BioGRID) [PMID 31871319]; STX6 (BioGRID) [PMID 31871319]; STX7 (BioGRID) [PMID 31871319]; STXBP3 (BioGRID) [PMID 31871319]; STXBP5 (BioGRID) [PMID 31871319]; SUN1 (BioGRID) [PMID 31871319]; SUN2 (BioGRID) [PMID 31871319].
RAC1 interacts with SWAP70 (BioGRID) [PMID 31871319]; SYAP1 (BioGRID) [PMID 31871319]; SYDE1 (BioGRID) [PMID 31871319]; SYDE2 (BioGRID) [PMID 32203420]; SYK (IntAct) [PMID 32814053]; SYNJ2 (IntAct/BioGRID/HPRD) [PMID 11084340, 20936779, 31871319]; TAF7 (BioGRID) [PMID 31871319]; TALDO1 (BioGRID) [PMID 26344197]; TANC1 (BioGRID) [PMID 31871319]; TAOK3 (BioGRID) [PMID 31871319]; TBC1D10B (BioGRID) [PMID 31871319]; TBC1D2B (BioGRID) [PMID 31871319]; TBC1D5 (BioGRID) [PMID 31871319]; TBCD (IntAct/BioGRID) [PMID 31980649]; TCF7L2 (BIND) [PMID 15377999]; TFRC (BioGRID) [PMID 31871319]; TGFBR1 (BioGRID) [PMID 31871319]; THAP3 (IntAct) [PMID 32814053]; THEM6 (BioGRID) [PMID 31871319]; TIAM1 (BIND/BioGRID/HPRD) [PMID 11130063, 11595749, 15980860, 31871319, 32203420]; TLR2 (HPRD) [PMID 11101877]; TM9SF3 (BioGRID) [PMID 31871319]; TMCO1 (IntAct/BioGRID) [PMID 31980649]; TMEM109 (BioGRID) [PMID 31871319]; TMEM138 (BioGRID) [PMID 31871319].
RAC1 interacts with TMEM14C (IntAct/BioGRID) [PMID 31980649]; TMEM209 (BioGRID) [PMID 31871319]; TMEM237 (BioGRID) [PMID 31871319]; TMEM51 (BioGRID) [PMID 31871319]; TMEM9 (BioGRID) [PMID 31871319]; TMPO (BioGRID) [PMID 31871319]; TMTC3 (BioGRID) [PMID 31871319]; TMX1 (IntAct/BioGRID) [PMID 31980649]; TNFAIP8L2 (IntAct/DIP) [PMID 22949657, 24274578]; TNFRSF10A (BioGRID) [PMID 31871319]; TNFRSF10B (IntAct/BioGRID) [PMID 25843002, 31871319]; TNFRSF12A (BIND/HPRD) [PMID 14573547, 17018610]; TNFRSF1A (IntAct/DIP/BioGRID) [PMID 19641494]; TNPO1 (IntAct/BioGRID) [PMID 31980649]; TNS3 (BioGRID) [PMID 31871319]; TOLLIP (BioGRID) [PMID 21291504]; TOM1 (IntAct/BioGRID) [PMID 21291504, 32814053]; TOMM40 (BioGRID) [PMID 31871319]; TOP2A (BioGRID) [PMID 19961560]; TOR1AIP1 (BioGRID) [PMID 31871319]; TPI1 (IntAct/BioGRID) [PMID 31980649]; TPM4 (BioGRID) [PMID 31871319]; TRABD (BioGRID) [PMID 31871319]; TRAF6 (IntAct) [PMID 17353931]; TRAF7 (IntAct/BioGRID) [PMID 28514442, 33961781, 34215617].
RAC1 interacts with TRIM67 (BioGRID) [PMID 36215168]; TRIM72 (BioGRID) [PMID 35858925]; TRIO (IntAct/DIP/BioGRID/HPRD) [PMID 11595749, 21422296, 25065758, 31871319, 32203420]; TRIOBP (BioGRID) [PMID 31871319]; TRMT10C (BioGRID) [PMID 31871319]; TRPM7 (BioGRID) [PMID 31871319]; TUBA1B (BioGRID) [PMID 31871319]; TUBA4A (HPRD) [PMID 8631991]; TUBB3 (IntAct/BioGRID) [PMID 31980649]; UBB (IntAct/BioGRID) [PMID 31871319, 31980649]; UBC (IntAct/BioGRID) [PMID 20936779, 31980649]; UBE2M (BioGRID) [PMID 28581483]; UBE3B (IntAct/BioGRID) [PMID 27173435]; UBXN4 (BioGRID) [PMID 31871319]; UNC5B (BioGRID) [PMID 31871319]; UNKL (IntAct/BioGRID) [PMID 20148946]; UQCRH (IntAct/BioGRID) [PMID 31980649]; USH1C (IntAct/BioGRID) [PMID 25416956]; USP19 (HPRD) [PMID 15023524]; USP6 (BioGRID) [PMID 12612085]; USP6NL (BioGRID) [PMID 31871319]; USP9X (BioGRID) [PMID 31871319]; UTP14A (IntAct) [PMID 32814053]; UTP20 (BioGRID) [PMID 31871319]; UTRN (BioGRID) [PMID 31871319].
RAC1 interacts with VAMP2 (BioGRID) [PMID 31871319]; VAMP3 (BioGRID) [PMID 31871319]; VAMP7 (BioGRID) [PMID 31871319]; VANGL1 (BioGRID) [PMID 31871319]; VANGL2 (BioGRID) [PMID 31871319]; VAPA (BioGRID) [PMID 31871319]; VAPB (BioGRID) [PMID 31871319]; VASN (BioGRID) [PMID 31871319]; VAV1 (IntAct/BioGRID/HPRD) [PMID 10727406, 11287617, 16397238, 17145773, 18511940, 32203420]; VAV2 (BioGRID/HPRD) [PMID 16397238, 31871319]; VAV3 (BioGRID/HPRD) [PMID 10523675]; VCAM1 (IntAct/BioGRID) [PMID 19738201, 22623428]; VCP (BioGRID) [PMID 31871319]; VPS13A (BioGRID) [PMID 31871319]; VPS29 (IntAct) [PMID 32814053]; VPS45 (BioGRID) [PMID 31871319]; VPS51 (BioGRID) [PMID 31871319]; VPS52 (BioGRID) [PMID 31871319]; VRK2 (BioGRID) [PMID 31871319]; VTI1B (BioGRID) [PMID 31871319]; VWF (BioGRID) [PMID 21988832]; WAS (IntAct/BioGRID) [PMID 8643625, 8805223]; WASF1 (DIP/BioGRID/HPRD) [PMID 9843499, 12181570, 19363480, 31871319]; WASF2 (IntAct/DIP/BioGRID) [PMID 24132237, 31871319]; WASF3 (BioGRID) [PMID 31871319].
RAC1 interacts with WDR11 (BioGRID) [PMID 31871319]; WDR41 (BioGRID) [PMID 31871319]; WDR6 (BioGRID) [PMID 31871319]; WWP2 (BioGRID) [PMID 31871319]; XIAP (IntAct/BioGRID) [PMID 22117219, 25301945, 26279033]; XPO1 (IntAct/BioGRID) [PMID 31980649]; XPO5 (BioGRID) [PMID 31871319]; XPOT (BioGRID) [PMID 31871319]; XPR1 (BioGRID) [PMID 31871319]; YAF2 (HPRD) [PMID 11260256]; YARS1 (BioGRID) [PMID 31871319]; YES1 (BioGRID) [PMID 31871319]; YIPF5 (BioGRID) [PMID 31871319]; YKT6 (BioGRID) [PMID 31871319]; YME1L1 (IntAct/BioGRID) [PMID 31617661]; YWHAG (BioGRID) [PMID 31871319]; YWHAZ (IntAct/BioGRID) [PMID 31980649]; ZC3HAV1 (BioGRID) [PMID 31871319]; ZDHHC20 (BioGRID) [PMID 31871319]; ZDHHC5 (IntAct/BioGRID) [PMID 31402609, 31871319]; ZDHHC8 (BioGRID) [PMID 31871319]; ZFYVE16 (BioGRID) [PMID 31871319]; ZRANB1 (BioGRID) [PMID 35944360].
RAC1 is affected by FAD(3-) (IntAct) [PMID 14681455, 16326715, 24598074, 27048830].
RAC1 is in a complex with APC (CORUM) [PMID 15572129]; CYBA (IntAct) [PMID 14681455, 16326715, 24598074, 27048830]; CYBB (IntAct) [PMID 14681455, 16326715, 24598074, 27048830]; DOCK1 (CORUM) [PMID 11114738, 12134158]; ELMO1 (CORUM) [PMID 12134158]; IQGAP1 (CORUM) [PMID 15572129]; NCF1 (IntAct) [PMID 14681455, 16326715, 24598074, 27048830]; NCF2 (IntAct) [PMID 14681455, 16326715, 24598074, 27048830]; NCF4 (IntAct) [PMID 14681455, 16326715, 24598074, 27048830]; NCKAP1 (CORUM) [PMID 27432794]; RHOA (CORUM) [PMID 20067994]; VANGL2 (CORUM) [PMID 20067994]; WASF3 (CORUM) [PMID 27432794].